GO term: ovarian follicle atresia
Species: Sus scrofa
Database: Gene Ontology annotations
Description: A periodic process in which immature ovarian follicles degenerate and are subsequently re-absorbed.
Identifier: GO:0001552
Parent terms: is a developmental process involved in reproduction; part of female gonad development
Aspect: biological process
Evidence codes: ISS sequence or structural similarity

Genes annotated directly (1):
- HYAL3 (hyaluronidase 3): involved in, ISS
